clathrin-coated endocytic vesicle membrane
Macaca mulatta, Gene Ontology annotations

The lipid bilayer surrounding a clathrin-coated endocytic vesicle.

Identifier: GO:0030669
Parent terms: is a clathrin-coated vesicle membrane; is a endocytic vesicle membrane; part of clathrin-coated endocytic vesicle
Child terms with annotated genes: clathrin coat of endocytic vesicle (9)
Aspect: cellular component
Evidence codes: IEA electronic annotation

Genes annotated directly: located in, IEA (5):
- AREG (amphiregulin)
- HBEGF (heparin binding EGF like growth factor)
- SYT1 (synaptotagmin 1)
- SYT2 (synaptotagmin 2)
- TYRP1 (tyrosinase related protein 1)

Further genes annotated to more specific terms (9):
- STON2 (stonin 2)
- AP2M1 (adaptor related protein complex 2 subunit mu 1)
- SLC18A3 (solute carrier family 18 member A3)
- AP2B1 (adaptor related protein complex 2 subunit beta 1)
- TBC1D5 (TBC1 domain family member 5)
- AP2A1 (adaptor related protein complex 2 subunit alpha 1)
- AP2A2 (adaptor related protein complex 2 subunit alpha 2)
- EPS15 (epidermal growth factor receptor pathway substrate 15)
- AP2S1 (adaptor related protein complex 2 subunit sigma 1)
